# Rho protein signal transduction

Organism: Saccharomyces cerevisiae S288C
Source: Gene Ontology annotations
Aspect: biological process
Evidence codes: IBA biological aspect of ancestor; IDA direct assay; IEA electronic annotation; IGI genetic interaction; IMP mutant phenotype; IPI physical interaction

An intracellular signaling cassette in which a small monomeric GTPase of the Rho subfamily relays a signal.

Genes annotated directly (7):
- BEM4 (Bem4p): involved in, IMP PMID:8754839
- CDC42 (Rho family GTPase CDC42): involved in, IMP PMID:1904541
- EXO70 (GTP-Rho binding exocyst subunit EXO70): involved in, IDA PMID:19955214; IGI with RHO3 PMID:19955214; IGI with CDC42 PMID:19955214; IPI with RHO3 PMID:19955214; 1 more
- RDI1 (Rdi1p): involved in, IPI with CDC42 PMID:9242378; IEA; IBA
- SLG1 (Slg1p): involved in, IMP PMID:10348843; IMP PMID:10508863
- WSC2 (Wsc2p): involved in, IMP PMID:10348843
- WSC3 (Wsc3p): involved in, IMP PMID:10348843

Further genes annotated to more specific terms (2):
- GIC2 (Gic2p)
- GIC1 (Gic1p)

Identifier: GO:0007266
Synonyms: Rho mediated signal transduction
Parent terms: is a small GTPase-mediated signal transduction
Child terms with annotated genes: Cdc42 protein signal transduction (2)
